NEUROG1 (neurogenin 1)
Homo sapiens, ChEA3 tissue library, breast

Content: genes co-expressed with the factor in samples of this tissue

Co-expressed genes (300):
OR51A1P, RP11-2G1.3, GUCA1A, CTC-360J11.5, OR56A1, OR2G1P, OR12D1, TSPY23P, AC007322.7, HMGB1P17, OPN1MW3, AC068135.1, ZNF736P3Y, RP11-97F8.1, CICP23, TPRX2, NDUFB4P7, AC010141.6, ELOA3P, RP11-104H15.12, CDC27P3, KRT17P7, CTB-159G17.4, ADGRF5P1, RP11-548K12.4,
DNM1P47, CFTRP3, NUGGC, RPL21P9, MCRIP2P2, TTLL5, KRTAP10-4, SYT16, FPGT-TNNI3K, MTCYBP13, AP3B2, RP11-460E7.8, AC005086.3, OR4D5, C1QBPP1, LINC02898, AC068279.3, ZSCAN5A, RP11-444J21.2, CLEC4E, CAPS2, NDP, XX-CR54.1, FAM181B, TSPY3,
TVP23A, EFCAB12, RP5-1063M23.3, OR14C36, BEST3, ZC3H11D, TTC34, OR51A4, RP11-439M15.1, RP1-274L7.4, RP11-554D14.1, ZNF527, KNOP1P1, AC008264.4, AC004941.5, CYP11A1, AC079753.4, AC008072.1, C1QTNF9, MTND4P18, TEX35, TPRXL, RP11-47I22.4, CT476828.20, CDKL3,
NOX5, SETP2, XCR1, FAM169BP, AACSP1, LRTM3, ROCK1P1, EPS15P1, RAG2, ALG1L2, RP5-1012F16.2, ZC2HC1C, LECT2, OR5BS1, SAMD13, SERTAD4BP, GOLGA6D, RP11-407P18.1, SHISA9, CDC27P1, ZNF280B, PATE2, GALR1, OR2M5, MUCL3,
CECR2, DNAH9, MZB1, METTL25, CTD-2311M21.2, SLC1A6, RP11-455G16.1, NLRP13, DNAAF4, RP11-74M13.4, AC009299.4, CSMD1, MRPS5, SLC6A5, HHLA2, EPPIN, CCT6B, SPP2, ZNF578, C12orf60, GRAMD4P3, MTND1P35, AE000660.4, DYNAP, RPL23AP54,
IGFL4, SLFN12L, RP11-484L7.2, RP11-449H3.2, ZNF670-ZNF695, ADAP1, VENTX, SULT1C5P, OR4D6, PTPN5, ACSM2A, GPATCH11P1, GOLGA8K, PPP5D1P, CFAP69, HERC2P4, UBTFL9, OR4K3, ZNF471, ETFBKMT, TPH2, ERVW-1, GOLGA6L6, PDGFA, CCDC180,
PATE4, CDKL5, FBXO9, FAM135B, HECW1, RP11-536C10.3, FYB2, DNAH6, PTGIR, FGGY, RP11-749H20.3, CDK4P1, BEAN1, FAM241A, IQCF3, CES5A, OR2A9P, PTPN22, AL023806.1, PPEF2, PCNX2, EFCAB3, ANKRD20A4P, GNRHR2, GABRR3,
KSR2, COL20A1, RP5-1000K24.2, CMSS1, FOXD4L5, CT476828.21, CT476828.5, RP11-453N18.1, GOLGA6A, PGBD2, B3GNTL1P1, RTKN2, NDRG3, ADGRE4P, XKR4, DUSP18, RPL13AP17, CYB5R4, STK33, C13orf42, HHLA1, EPB41L4A, PCDHA4, ANKRD20A3P, RP4-576H24.2,
ITGB3BP, TMEM120B, SLC38A6, LINC00680, MYLK3, SCRN3, ABCC9, VN1R2, BCO2, RP11-574M7.1, TOGARAM2, ADGB, USP17L17, NLRP4, CFAP92, HTN3, KIAA1210, OR11A1, ZSWIM1, REXO1L1P, SAMD14, MYOM3, C4orf36, OR7A5, DNAH11,
GADL1, TSPY2, CCDC182, CTD-2557P19.4, TYRL, AKR1B15, KCNJ15, MTRFR, TMC2, AC007326.1, ERVFRD-1, TRIM72, CC2D2B, ENOX1, RP1-90J4.3, SLC17A7, CCDC90B, IQCF2, MYOG, SLX4IP, RP11-492C2.1, MAB21L3, FMO10P, OR7E94P, WDR89,
PPM1N, CCDC125, RDH16, COLEC12, C2orf78, USP17L20, PGM5P2, CICP18, ZKSCAN3, C4BPB, FAM228B, ATP9B, TCF21, LPAL2, TSPY12P, WDPCP, BCORP1, DNAH2, TCAF2, AGBL1, GPR85, LCOR, ORC4, PARP15, ALG11,
EFCAB5, MIA2, FSIP2, AC008132.13, FAM153A, MTCO1P1, RP11-953B20.2, FAM9A, RNF150, BCDIN3D, ANKRD20A19P, LANCL3, DCUN1D3, CECR7, MRPL42, AOX2P, CASP10, RP11-113I24.1, C20orf173, KLRD1, KHDC1, AC079355.1, ATP10B, PPIP5K2, SPINK9
